Set: normalized
Species: Homo sapiens
Database: Harmonizome dataset GeneRIF Biological Term Annotations
Set type: biological term
Association: gene-biological term associations from literature-supported statements describing functions of genes
Measurement: association by literature curation

Genes (43):
- AGER (advanced glycosylation end-product specific receptor)
- ALB (albumin)
- ANGPT2 (angiopoietin 2)
- APP (amyloid beta precursor protein)
- BDNF (brain derived neurotrophic factor)
- CCL2 (C-C motif chemokine ligand 2)
- CCN2 (cellular communication network factor 2)
- CD1A (CD1a molecule)
- CD1B (CD1b molecule)
- CD1C (CD1c molecule)
- CEL (carboxyl ester lipase)
- COL18A1 (collagen type XVIII alpha 1 chain)
- COMT (catechol-O-methyltransferase)
- CREBBP (CREB binding lysine acetyltransferase)
- CXCL8 (C-X-C motif chemokine ligand 8)
- CYP2C9 (cytochrome P450 family 2 subfamily C member 9)
- DNMT1 (DNA methyltransferase 1)
- EGF (epidermal growth factor)
- F3 (coagulation factor III, tissue factor)
- GADD45A (growth arrest and DNA damage inducible alpha)
- HOXA11 (homeobox A11)
- IDH1 (isocitrate dehydrogenase (NADP(+)) 1)
- IDH2 (isocitrate dehydrogenase (NADP(+)) 2)
- IL18 (interleukin 18)
- LIF (LIF interleukin 6 family cytokine)
- MUC16 (mucin 16, cell surface associated)
- NEWENTRY
- NOS3 (nitric oxide synthase 3)
- NPPB (natriuretic peptide B)
- NR3C1 (nuclear receptor subfamily 3 group C member 1)
- RARRES2 (retinoic acid receptor responder 2)
- SLC6A4 (solute carrier family 6 member 4)
- SMAD7 (SMAD family member 7)
- SSTR1 (somatostatin receptor 1)
- SSTR2 (somatostatin receptor 2)
- STIM1 (stromal interaction molecule 1)
- SYT13 (synaptotagmin 13)
- TNFSF11 (TNF superfamily member 11)
- TP53 (tumor protein p53)
- TRPC3 (transient receptor potential cation channel subfamily C member 3)
- UGT1A6 (UDP glucuronosyltransferase family 1 member A6)
- UGT2B28 (UDP glucuronosyltransferase family 2 member B28)
- VKORC1 (vitamin K epoxide reductase complex subunit 1)
